Organism: Homo sapiens
Source: Harmonizome dataset Roadmap Epigenomics Histone Modification Site Profiles
Set type: histone modification site profile
Association: gene-histone modification site profile associations by modification of histone near gene in cell or tissue
Measurement: histone DNA-binding by ChIP-seq

Genes (2160):
FZD6, COA6, ANKRD45, GIPC2, DNASE2, ELMOD3, H1-10, TLCD3A, ADARB2, HEATR5B, CERCAM, CRNDE, CD34, CFAP221, CRYL1, AKAP8, BRIX1, COL4A6, FARP1, LINC02872, ADPRM, DMAC2, FREM2, DET1, CD40,
CKAP2L, HADHB, ADAM15, EXTL3, AP1S3, CLEC2B, DDX11L2, FBXW8, ANXA2R, FGFR1OP2, DCUN1D1, GPR157, SHISAL2B, EDF1, ACAD9, FBXL19-AS1, DTWD2, C22orf23, CHKB, CAMSAP1, EXT2, GPR139, CHLSN, H2BC5, AATF,
BCAT2, ANKRD31, CYB5A, AP1S2, EIF2AK2, DNAJA3, GNPAT, AKAP9, H2BC6, BLOC1S3, CUL4A, COL7A1, FGF7, CS, EIF3K, H2AC8, EFS, C3orf52, CFAP300, PSME3IP1, BRF2, APOM, GLRX5, FAM120A, SMIM29,
CERKL, SIRAL2, CTR9, DHODH, ENKUR, BOLA3, CAND1, ALDOA, ADAM11, GMPR2, YJU2, GIPC1, ARFIP1, DUOX1, ABCA5, ALYREF, BTBD10, ASAH2B, FGF18, BCRP2, AP3B1, ADCK1, ARIH2OS, AIRE, EXOSC4,
C1orf220, CXCL14, GALNT9, CSNK2A2, CELSR3, DACT1, APOBEC3B, GTSE1, GPAM, AASDH, DENND2C, GYPC, CRYBA2, FDXACB1, BTRC, CCDC134, DPM3, ATG3, CHUK, TENT5C, CD2BP2, FHOD1, FGF22, CDC25A, B9D1,
ANTXR2, CCDC89, HIRA, EBF4, C4orf36, DIP2A, B3GNT5, ATG9A, CCDC169-SOHLH2, EXOC7, GINM1, VPS26C, GADL1, CCNQ, CYP26A1, DBF4B, DOCK9, HAUS5, GLIPR2, ELOF1, HES4, GALE, AURKAIP1, FAM149B1, ART5,
HCN2, CDH8, GSTO2, FCF1, FERD3L, DDX11, ACY3, FAM24B, ATP5ME, C18ORF21, CCZ1B, ACTR2, GRN, FAM91A1, CMTM8, FIBCD1, DBT, ADAMTS14, COL24A1, EXTL2, ZNF22-AS1, DNAAF3, CFAP90, C1orf56, ADAMTS20,
CBX2, FOXD3, BLM, GLP1R, FAHD2A, ZFTA, DMRT2, LINC02817, GLMP, ANXA4, ACTR6, ADAMTSL4, DNAAF4-CCPG1, ZNF473CR, DNAJC11, ATOSB, COQ7, CCDC124, CCDC39, CEP89, EXOC3-AS1, CLDN3, ERVK13-1, GPC2, CENPU,
APBA1, FARS2, H2AC14, DERA, AUTS2, EPG5, ZNG1C, CD99P1, EXD2, JPT2, GLB1L2, CHCHD3, PSMA3-AS1, DDX41, ELMOD2, C12orf42, ADAM33, LRMDA, BAG4, HADHA, CACTIN, CCDC93, GRPEL2, GCDH, DDB1,
FAF2, GADD45G, BBS5, DUOXA1, CENPN, CPXM1, GUSBP5, GPALPP1, EEF2KMT, DUSP28, COL4A3, GPATCH3, ARRDC2, ACAD10, ESPL1, CCDC102A, ANKRD20A5P, CHTF8, GPR75-ASB3, GRHL2, DNAJC28, EXO1, C19orf48P, CEP55, CYP4F11,
GUCY2EP, APBB2, FMO5, ATG4B, COQ5, TLCD3B, C1R, HCRTR1, CDK11B, HEXIM2, DEDD, ARMC2, ATAD5, CEP44, AQP11, AFG3L2, CHCHD5, COG7, GTF2H3, DPP7, CDKL1, ATP5MC1, CWF19L2, ANKRD20A11P, DHX29,
ANKRD29, GARNL3, CDH3, FBH1, ARFRP1, DONSON, CFAP69, GLMN, DHRS7, HORMAD2, BBIP1, CCKBR, HELLS, FAM229B, GAS5, DNAJC17, CMPK1, EXD3, HIGD2A, CCDC175, CDK11A, CDCA5, ABCC10, EEF1DP3, CFAP418,
BNC2, FBXO17, DCXR, DUS3L, CASK, COQ10B, FAM217B, C12orf60, GUSBP1, FAM86DP, GNPDA1, AUNIP, CBLL1, ETFDH, ABHD17C, C19orf44, ADGRG6, GRAMD1A, CACFD1, H2AC20, COG1, CDK2, DNAH14, ATP6V1G2, ATP6V1D,
INSYN2A, ALG10B, CACNB1, CFAP70, AKAIN1, ERLIN2, ATP8B1, CDNF, EGR3, GPR152, CTU2, CSTF2T, ARL2BP, ANXA7, FOS, ABHD5, C11orf65, BCAP31, CROT, SHFL, F5, CYB5B, CSPG4, HLX, FOSL2,
BBOX1, FKRP, CHI3L1, CNOT1, CALCOCO1, G0S2, CLUL1, ANAPC1, FZD4, FAM168B, CTBS, ERBIN, ASB1, DIRC3, FOXI2, XTBD1, ALOX12P2, APLP2, CD300A, ABCB7, CD248, CLEC2L, CSNK1G1, AKAP10, CCDC81,
FBLN7, CFAP57, H2BC8, FAM66B, C6orf118, CNPY4, FAHD1, DNM3OS, CACNA2D1, NICOL1, COPZ1, ARB2A, GJA3, CCNA1, HAAO, DUSP14, DLX3, EML3, CNTN6, HMGN2, DLX4, EIF4E3, CNPY1, ADGRF3, EIF4E2,
HJURP, H2AC15, EMC7, DAB2IP, FOXF1, B4GALT1, CCNI2, CENPP, FBXO4, FPGS, ACSL4, GNMT, ABCB4, CPAP, CIMIP6, APOOL, GRIN2D, DNAJB5, GMEB1, COPE, CDKL2, GPRC5A, EIF3J, DYRK3, ANKRD11,
C3orf80, GPR68, CTDP1, CDKAL1, BET1, CDIPT, CFAP47, BNIP3, ACADSB, GOLGA5, HELZ, CACNB4, CLGN, GMPPA, FUCA2, FASTK, INSYN1, ANAPC16, CEP19, ECM2, ACOT8, DCAF12L2, BST1, DYNC2LI1, VPS50,
SPATA31H1, ALX1, HLCS, BCO2, DBF4, BAD, ANKRD16, ATP6V0D1, AS3MT, FBXL12, GCHFR, CCP110, FSAF1, CCNA2, ARL6IP6, CCDC24, CCDC43, EGFL6, H4C6, DDX51, ATP5MC3, DDO, CFAP20DC, FOXP4, DOLPP1,
ACVR1C, DYNLRB2, BHMT2, ARVCF, COX10, ANKMY2, CRYBG1, COX15, FN3KRP, DGAT1, ETFB, DLGAP5, COX7A2, C5orf52, C6orf62, BMERB1, APBA3, CCT6A, HOMEZ, GNAL, CIDEB, ADAMTS16, ERICH6B, CFAP46, ABITRAM,
GOLGA1, HIP1, GTF2H5, CNTROB, ECSIT, HIGD1A, HAGH, CRK, ALG2, CMSS1, CHST15, DCHS1, CDK5RAP2, HPF1, EIF5B, FITM2, CYB5D2, FRMD6-AS1, DNPEP, ABHD6, GSS, CETN3, CHMP1A, GJD2, GPN1,
TIMCC, FER1L5, ARHGAP12, ERLIN1, DROSHA, CHRNB2, FBXO46, C1orf74, GNPTG, AP4E1, CR1, GRTP1, H4C8, CLIP1, C7orf57, BRMS1L, FBXO38, FZD9, CMYA5, CPEB1, GRIK2, CIT, DHRS4, HEATR6, CPNE7,
DZANK1, ATRX, ASF1B, ANKRD17, EPS8L2, GPATCH11, BEST1, FGF5, DUSP12, AIFM1, ANKS6, ARID4A, CCDC137, AVEN, FAM161B, EPHA1, APOBEC3F, ABCB6, EIF6, ETAA1, FAM114A2, CTDSPL2, GOLPH3L, DNAH8, FMO4,
ASAP3, CDH24, DPH6, ABLIM2, GPR107, NOPCHAP1, BORA, FHIP1A, GPR35, ATG12, C1orf174, CRAT, DPY30, CCNJL, HIPK2, GNRHR2, EARS2, DEMA1, HINFP, EMB, DUS4L, CNTN5, ARSA, PHETA1, ANKRD30B,
PIMREG, GALC, CDPF1, CUX1, HNRNPUL2, DTWD1, CENATAC, HARS2, ENTPD7, ASPHD2, HPS1, CBLN1, GINS4, CEP192, CYCS, FAM110A, H2BP1, CRELD2, CLP1, BTN3A3, ACAA1, EMC3, ATRAID, HOOK3, CCDC88A,
FKBP15, CTHRC1, H2AZ2, PRXL2A, LTAP1, ASCC3, ERCC4, ETFA, C4orf33, EIF3D, CRIPT, COA5, FBXO5, EFHD1, SACK1B, GINS3, CLYBL, FAM117A, EPHB2, GIT1, CLOCK, DNAH6, C2orf42, BNIP1, HERC5,
CHMP6, ERGIC3, AARSD1, EIF3G, GTF2H2C_2, CCDC152, CXCL2, ASXL2, AKR7A2, COXFA4L3, CITED1, DAPK3, ATG10, TCIM, AP5Z1, CALCB, CCNP, ABR, CLDN1, BCAN, ATP1A3, DPY19L2P4, ACHE, CIART, ESD,
APEX2, ADAM9, GATD3, BMS1, BPHL, EPHA8, CHURC1, GNG3, ANKRD18DP, CYP4V2, DHRS4L2, INTS11, DNTTIP1, ESRRG, ATF5, HEBP2, SLEAR, CA13, CZIB, CTNNBIP1, ANXA5, SACK1D, GKAP1, DHRS7B, HES1,
ADRA2C, FIS1, EPHA10, C16orf46, CCDC138, CPSF7, HEPACAM, ELP4, CYB561D2, DLL3, CHRNB4, GPRIN2, INKA2, HPS4, DCPS, CTDSPL, EIF5A2, COMMD4, EMSY, GAD2, CCDC88C, ERMAP, PEAK3, DPY19L2, AQP4-AS1,
BIRC5, GLRB, CNOT6, PUDP, EML6, FKBP8, CRACR2A, EPB41L4A, CBX8, CCDC83, GINS2, ABHD1, HPGD, CALHM5, DYM, CECR2, ALG10, CHRDL2, BOLL, BLVRB, GOLM2, ATM, BAIAP2L1, FAM181A-AS1, ADAMTSL3,
APLF, BICC1, DISP2, BCO1, HMGN4, CTNS, ARL16, EBNA1BP2, EFNB3, HARBI1, FMC1, ALPK1, DKC1, HELQ, FUZ, C9orf43, GAPVD1, EGF, AKR7A3, CD164, DDX39A, BABAM2, CRABP2, CD109, CHCHD6,
GPKOW, COQ3, EDA, BCL3, DRC2, COMMD2, TRMO, ARFGEF2, DLL4, DHX30, FAM90A1, CXCL16, HNRNPA3, HACE1, DCBLD2, BICRAL, ADGRG2, FOXA1, GABRE, ABCC13, DEPDC1B, C5orf63, ADAM17, ARMCX2, CSGALNACT2,
CMTR1, CC2D2B, CRIP3, BRPF1, CLNS1A, ERCC6L2, B9D2, HELZ2, COA1, ATF2, DECR2, CLCN7, BLOC1S5, CDCA7, GLOD4, BZW1, ILRUN, FLJ16779, GABPA, CENPA, CDADC1, CACNA1G, GGA1, AMDHD1, DYDC2,
EPHA3, EXOSC2, CCDC87, ASH2L, AGMAT, BOD1L1, ANKRD13D, ABL2, COL4A2, FAM185A, AREL1, DCTD, HNRNPA1, CFAP61, DPP6, SACK1H, HIRIP3, DYNLRB1, HCAR1, DDX42, INTS15, ELL3, ZNG1E, DRG2, DGCR5,
FETUB, AK2, SHISAL2A, DTL, CHKB-CPT1B, C22orf39, CH25H, DYDC1, AKR1A1, CDK9, PVALEF, H2AC17, FAM151B, CTSO, RUSF1, FDPS, CRHBP, F2R, CWC22, EFCAB13, ADI1, FRA10AC1, EDNRA, ACTA2, ABHD12B,
BTN3A1, FRMD3, DUS1L, AIDA, MISO1, FBXO22, FBN1, GPR161, ERN1, CLDN23, FAM110C, ATE1, GLIPR1L1, CCDC122, ARL3, DDX60L, GINS1, ERI1, ATP6AP2, ASF1A, AURKB, COG4, COL11A1, COL13A1, BIVM,
HACD1, CWC27, CHN1, VCF2, AFG3L1P, FBXW4, CCDC180, AHSA1, B3GNT7, VMA22, FARSB, EPM2A, DYNLT1, CHST14, CCT7, CMTM4, HEATR1, CMTM3, ATP8B2, MRM2, DNPH1, ETV5, C2CD4B, AIG1, DPH2,
EEF1G, GCH1, ACRBP, CLEC3B, C17orf75, CD58, FAM135A, DAP, CCDC149, HNRNPA1L2, DOT1L, BASP1, EXOSC1, CCDC169, FAM78B, HIGD2B, DHX35, CALB2, CDKN2B, ATP12A, AZGP1, DUT, ARSK, VPS35L, EFNA5,
C3orf62, BROX, CIBAR1, BLZF1, EOGT, FCSK, DNAAF9, EXOC2, COMMD9, ERMARD, BTBD17, CD274, FRMPD1, HRAS, ANO10, ESRP1, ACSF3, HRH1, VCF1, C5orf34, FIGNL1, CORO2A, GDF5, CYTH3, HFM1,
AHI1, SPACA9, ESR2, ABHD18, ALDH1A2, FAM50B, BRCC3, CD99L2, QTMAN, ERP29, CEP72, C8orf33, BLOC1S5-TXNDC5, HMCES, HMGA2, HECA, COL4A4, DBX2, FBXW9, DUS2, GPR176, EFTUD2, ERG28, CCDC82, AKAP8L,
CNST, CTSF, GGPS1, GLT1D1, FAAP100, ARHGEF18, AASS, DHPS, HCFC1, TEDC2, ARHGAP6, ARFIP2, HGS, DDX55, DLG2, CYC1, BOC, ANKLE2, GALNT6, GPC4, ARSI, FYCO1, FDXR, COPS7A, ANAPC15,
G6PD, GDAP2, FAM221A, LY6S-AS1, HARS1, DPP3, CAPN10, CCDC13, FBXO45, C10orf67, ATG16L2, ANKS3, SVBP, FAM153CP, CCDC74A, NIBAN2, GOSR1, DOCK8-AS1, GIPR, GPR146, CALB1, CCDC66, AARD, FAM156A, ANKRD6,
ADAMTS10, ACOT12, CISD2, GTF2H2C, DDX49, DNAH12, F2RL1, H4C3, DUSP4, ABT1, CNOT10, EIF2B3, GHSR, CLPSL2, ERICH3, LINC02393, CDC7, INTS13, ANKRD24, LINC02716, COL15A1, CKAP5, ALDH6A1, FLCN, ABRAXAS1,
ADAMTS7, BMAL2, CA3, GREB1L, CIDEA, ARID4B, FTCDNL1, QTGAL, ANLN, GCSH, DHX34, CCDC144BP, GMEB2, ATP5MC2, GNL3, CD24, GSTM2, SPOUT1, CLHC1, GBGT1, CWC25, CREB3L4, BTN3A2, HMSD, C2orf80,
CFAP65, COL14A1, HGF, DPYSL5, HILPDA, GALM, BUD13, ARPIN, H2BC9, CARM1, HNRNPUL2-BSCL2, BCL2L12, AGO2, DFFB, ABCC3, ERBB2, GLO1, GDAP1L1, BRD7, AGBL3, HDAC6, FLT4, DENND6A, EPB41, ZNF875,
GAR1, FAM161A, DAPL1, BCAS2, CRISP2, CLCN2, CKS2, BTF3L4, BCS1L, POU2AF3, ZNG1A, AKT1S1, GRHL1, CEP63, AMZ2P1, EMC1, BCCIP, APH1B, E2F7, BLOC1S2, CFAP210, GPD1, CIB2, FOXG1, FANCI,
HMX1, DHRS13, DCAF6, EIF1AD, CPNE9, BCKDK, ANKRD49, C1GALT1C1, ATOH1, EPC1, BBS4, CENPH, DAD1, ARMC3, ANKRD26, BCKDHA, ANKRD53, AIRIM, CD8A, ADGRA2, BSDC1, C16orf86, COMMD3-BMI1, ENO4, GNAS-AS1,
COL5A2, CPEB3, DTX3L, ARID3B, AP4S1, ALKBH4, ATG4D, HIC1, STMP1, C6orf52, ATP6V0A2, CDH11, WASHC3, CC2D2A, CAT, AP1AR, HDAC11, AMN1, WASHC2A, FANCD2, COPG1, DNLZ, CC2D1A, ENPP1, PGGHG,
CENPL, ESYT3, GATC, ERAP1, CXCL6, ARL5A, C1RL, ENTPD5, H2BC18, ACOT1, CLPTM1L, FASTKD3, CLN5, COQ6, CAMTA2, CTXN2, COPS8, GNL2, ANKRD27, CCT2, GTF2F1, FNBP1L, CERS5, CPTP, GABRQ,
GREM1, CCNB1, DCTPP1, GATB, BTN2A3P, ATP5PB, DZIP1L, SACK1G, SGF29, CEP85L, DCTN3, CENPBD1P, AQP3, ATP13A2, GIMAP1-GIMAP5, CD4, CHAC2, CHRNA7, CYB561D1, CWC15, FKTN, CCNG2, HCG4, ELAVL4, CABYR,
CDC6, EN2, EHHADH, BTBD9, CMAHP, FADS3, ACADS, ACLY, HPDL, SPMIP4, CDR2, DNAJC19, CR1L, ANKRD36, APOC1P1, GTPBP10, COX14, CASC3, ELP5, DSN1, G6PC3, RBIS, H2BC15, DACH2, GLE1,
AGBL2, CFAP73, CDC123, FAU, ERCC5, FAM53A, CCPG1, EXOSC6, DCAF10, AKAP7, FBLN1, GLYATL1, BPGM, DPCD, ATXN7L2, CLASP1, HAND1, COL23A1, EGFR, BICDL1, BCHE, TIMM29, ARHGEF28, GAS2L3, PRXL2C,
ACTC1, CIB1, EIF3I, FAM131C, FBXO16, FAM201A, TENT5B, ARL1, CNTLN, DRAM2, CHURC1-FNTB, CDKN2A, FANCG, GRM2, C9orf163, ERP44, CDC20, APOO, ABCC1, ADAMTSL1, CYSLTR1, ETV4, CEP104, ACVR1, ATG13,
GPR75, GGH, FLJ36777, ATG14, GABRA3, BMF, DHX57, GPR153, HMBOX1, FHIT, CFAP161, C1orf35, DAW1, DHX38, CYP4X1, ACAT2, MCRIP1, MIMS1, GPR25, ALDH1A3, FLYWCH2, HACD2, HP1BP3, CYP1A1, GPR39,
GLT8D1, AVPR1B, FAM86C1P, HMMR, ABCC4, IFTAP, C5orf22, DMC1, DCUN1D3, ADH5, EDC3, GNE, CTTNBP2NL, CDKL5, GPR137C, CNKSR2, GFM2, EXOSC3, AKR1E2, EPC2, ADK, CFAP74, AXIN1, FAM218A, ARHGEF3,
EID2B, CDC26, ACAN, ANAPC11, DARS2, DNAAF8, FGD6, HABP4, DIRAS3, DESI1, ZBED8L, AASDHPPT, EDEM2, GSTCD, ERO1B, DHFR2, DNAJC27, HCG11, CDK5RAP3, CEP43, BCKDHB, HLA-H, HCG25, ABCA11P, GRWD1,
DNAJC18, ACTL6B, RETREG2, MTRFR, GPAT3, ADGRL1, FADS6, CNPY2, CCDC7, CARD10, CFAP144, CHMP2B, TEPSIN, CFAP263, ARL2-SNX15, GALNT12, COPB2, ATXN1L, APOBEC3D, BBOF1, CFAP119, DSG2, FAM216A, ENPP4, ERAP2,
CXCL1, C14orf119, E2F5, FBXL18, DHFR, ACOX3, CCDC15, COL4A1, HMGCL, AIMP2, EXOSC9, CCDC14, BUB1, C9orf78, CCDC150, GDPD5, FZD10, GMPPB, CFTR, C12orf75, BRAP, GFOD2, CCT6A2P, FREM3, HOXB7,
BRME1, SLC71A3P, EZH1, DOCK6, EGFLAM, BYSL, HMGN1, DENND5A, ARPC1B, NALF2, CHP2, HENMT1, CDCA4, DNAJC14, FOXRED1, GZF1, ADAMTS3, GTF3C3, CMPK2, HEATR5A, ENTPD3, GIMAP1, FAM193B, DMAC2L, GTF2E1,
CENPV, GLT8D2, BIN3, BEND6, CCZ1, CEP76, GARS1, CEP68, FNDC4, GORAB, CFAP36, ALDH5A1, APOL1, DEF8, ADAT2, CENPW, ASB16-AS1, ADGB, FAM220A, COMMD1, CIMIP2B, DPY19L2P2, ACTR8, BUB3, GLI3,
C19orf25, CPLANE1, ECE2, C4orf46, DHDH, CYB5D1, GON7, CCDC28B, CEBPZ, BOLA1, AOX1, CHRD, FBXL6, FAF1, DDX50, GANC, CDK5RAP1, CCDC121, FGGY, DOK6, ARV1, C1orf53, CXCL5, CDHR1, EML1,
CAMTA1, ATF6, QNG1, ANKRD18B, COLEC12, GPATCH4, FBLL1, B4GALT6, ALG12, CDKN1B, DIS3L, FZD2, CYP4F24P, COMMD10, FBXW2, DMAP1, PEX39, FLII, FAM3A, CYP24A1, CKAP2, CHMP4C, GLDC, AUP1, MIMS2,
ENY2, COX6A2, DRC7, LINC02913, CAMK1D, COL27A1, CRYBB2P1, HAR1B, DSCC1, COPS3, ACOT13, DNER, ALG14, BEAN1, ABCD1, CEP152, AKAP11, COLGALT1, ANKRD36B, AGO3, ACIN1, FBXO30, ASCC2, CDT1, H3C6,
CDC37, ECH1, GSTM5, GFER, JHY, IFT38, DCUN1D2, HELB, GRK6, EIF2AK4, ANK1, BTAF1, CBX1, ARHGEF39, H2AC11, CPVL, GXYLT1, GDPGP1, CENPO, DNAJC27-AS1, GPSM1, ACTL6A, MRNIP, FANCC, APIP,
ERCC3, EDEM3, CEP131, FAM163A, RETREG3, FBXW11, BIK, CHM, ELOVL3, CYB5R5, CBFA2T2, ATOH7, GPX4, TMEM273, CCDC74B, COL18A1, DOK1, ERAL1, EAF2, CDKN2B-AS1, ARL2, TMEM267, FXYD3, ADGRV1, CCNT2,
ATPSCKMT, GTF2E2, BATF2, CR2, DISP1, ABCA7, FRK, ACADL, ARID5B, DBR1, DPM1, ATP6V1A, CDK8, GREM2, BMPR1B, ATAD1, CYFIP1, CRYZ, FLJ21408, CIMIP2C, C10orf88, ARMC6, ARFGAP2, BMP3, CCDC22,
ALG9, DDX21, FAH, CCDC38, CTC1, SELENOI, ATP7B, CFDP1, CLN6, BRCA1, DRC1, ERI2, ESYT2, APMAP, CYRIB, CCDC178, CAP2, CHCHD7, GRIP1, CYB5R1, EZH2, GNPDA2, EID3, AK8, GALK2,
HDAC8, INAVA, CHMP3, COL5A1, GCOM1, DGKA, ADAP2, EXO5, C12orf56, CYP46A1, ERICH6, DDIT4L, GLRX, CCDC57, EFHC2, FLT3, FAM111B, AFTPH, CACNA2D3, C1QTNF1, FAM24B-CUZD1, CHST9, DHRS4L1, FSTL5, GFM1,
DOCK3, DCBLD1, CDK1, HCCS, ANAPC13, GFRA3, ADPRH, CCNL2, CNPY3, AP3S1, GGT7, GTF3C6, FXYD5, RPP38-DT, H2BC10, DNAH9, COL4A5, CARTPT, ABCD3, DNHD1, ARMC7, DIRAS1, GALNT4, ATP2C2, CA5B,
ECD, DLG5, NALF1, ATP1B3, FBF1, FEM1A, ATAD3B, DRG1, HR, COX5B, C8orf48, AGGF1, EAF1, EFL1, ANKIB1, HPSE, CREG2, CXCL3, C1D, DNAAF19, CLCN5, ATXN1, ADAR, CDC42BPB, DDX46,
CECR7, CLTCL1, CHFR, FAM227B, DNAJC10, AAGAB, C19orf47, AKAP13, ABO, ARHGDIA, CCDC97, C2CD4C, C1QL4, HEMK1, FLJ33534, ANXA2, CHMP1B, FBXO47, GEN1, DNMT1, EYA1, CEP83, DPY19L3, BIRC2, ACOT4,
ENTREP2, HIKESHI, CEP162, CFAP58, CMC4, COMMD6, APEX1, ANAPC7, NDUFAF8, CCNF, FRS3, DCAF17, HES6, ATG4A, ARL5C, ECHDC3, ELAVL3, CCDC185, GART, CACNG6, DTX3, GNS, FANCM, ACTR3, HDAC3,
DPP9, GMDS, EEF2, CCNE1, DHDDS, HECTD2, FABP5, DTX1, ACE, DERL2, CENPF, DGAT2, NIPSNAP2, GJB2, D2HGDH, GPR137B, CYB561, ATAD2B, EIF4ENIF1, HMGXB4, COG8, CENPE, GTSE1-DT, SIRAL1, FST,
AMIGO3, ENHO, FILIP1, DPY19L4, COPG2, DNAAF1, ABCG4, AMN, ADRA2A, FHOD3, NIBAN1, H2BC21, TSLIG3C, DNAH3, FBXL20, EREG, CFAP100, ALKBH3, DPYS, C1QL1, EBF3, GJC3, GUCD1, DPH5, ATP5F1A,
TEKTL1, AMZ2, ADAM32, H1-10-AS1, CYB561A3, DDX47, BUB1B, ARHGEF10L, ABHD3, ATP6V1C2, CSTF1, CCDC157, EIF2S1, CNOT7, COA4, DEUP1, ANKEF1, WASHC2C, FAM184A, FKBP1B, DACT2, CAPZA1, DCAKD, BST2, HRH3,
APAF1, FRAS1, EPB41L3, ADSS1, EFCAB6, BOD1, CWF19L1, DHRS3, GTF3C2, FUT9, CUL2, CDK10, NKAPD1, GPR17, ERO1A, B3GALNT2, EML5, TOP6BL, HERC6, ECI2, ADCY6, C5orf15, EIF2B1, ARRB2, BATF3,
DDX23, CCT5, GALNT3, ERG, FES, BRD4, DCPH1, PAK6-AS1, FXN, FAM174B, ATAD3A, CYP2J2, ENPP5, CCDC107, HROB, FBXO48, CNR1, APEH, EMC8, EFNA4, UTP4, DNAI7, GRK4, BLVRA, GTF2F2,
SLC71A2, B4GALNT3, BMS1P4, ABCC8, C19orf73, C1QBP, BRIP1, EFCAB10, FAM76A, HDAC9, CHCHD1, CPT1C, ESX1, CYP7B1, FAHD2B, CLXN, ADAMTS6, FERRY3, CYP2S1, CFAP43, CSNK2A1, DCTN5, AXDND1, FAM81A, EPB41L5,
HMCN1, ANKFN1, COPS2, ARPIN-AP3S2, F13A1, CHAF1B, ASAP1, MTNAP1, BMP8A, DTNBP1, MAIP1, CHRDL1, FANCE, FUBP3, CNEP1R1, CRADD, TAFA4, GPAT4, APBB3, CDIN1, HDHD2, DEPDC1, CTNNBL1, ATP9B, DOCK1,
FLJ30679, GOLGA4, COL25A1, CCDC170, CANX, DGKQ, FKBP9, CASTOR1, EFCAB12, EEFSEC, DLK2, RMP64, CASP4, FKBP11, ASPM, MIDEAS, BRWD3, CRYGD, FNIP2, GTPBP4, CFL1P1, ARG2, GLRA1, ZNG1B, DNMT3B,
DNAJC22, GOLGA2, ARHGAP5-AS1, EYA3, ALKBH6, CBY1, ANKRD40, AP3S2, DTYMK, GPN3, FHIP2B, GRB14, GPS1, BOLA3-DT, SHLD1, FAM222B, ACTR3C, BRMS1, CD1D, ODR4, ARHGEF40, CCDC167, BDKRB2, GNL3L, COMMD3,
APTX, GSDMD, MIGA1, DNAJC1, CENPQ, LINC02875, GRPEL1, CD320, BTBD7, BRD8, EVI5, BCAS3, CEP57, PCOTH, C2orf69, FASN, GEMIN4, ECRG4, C1QTNF2, EBP, ABL1, HHIPL1, ATG101, GLUD2, CT62,
ENPEP, ALDH1B1, FN1, CPNE8, ALG8, GLRA3, GPR3, FOXK2, CCDC62, HNRNPA1P10, CHRNA5, EXOSC5, CA14, CFAP95, CIDECP1, GLB1L, ERCC6L, GOLGB1, CFAP44, DRD4, DNA2, FAM86EP, EXOC3, CCNB2, CMTR2,
CEP20, HNRNPDL, BANF1, ENSA, H2BC14, H2BC17, GAMT, ERVMER34-1, GEMIN6, ALKAL1, BABAM1, HERC3, ASH1L, EMC4, ENDOV, GAN, CALCR, ANP32B, CSTF2, DMGDH, DPP4, CYB5R2, AARS2, CA12, GBA1LP,
CLBA1, GSAP, FGF10, FBN2, ECI1, BCAM, ALG6, DNAJC13, CEP295, EFEMP2, ASXL1, HAS2, GRM5, TMEM266, GPR150, GCC2, HMGA1P7, AHCTF1, CFAP206, LINC03042, DDX52, ADRA1A, HIBADH, DDX19A, FCHSD1,
AGBL5, GGACT, HDAC1, GPR6, AOPEP, AGTR1, B3GALT5-AS1, ABI3BP, DDX59, GOLT1A, AMMECR1L, ACSF2, FUCA1, GUSBP4, EPHX2, ABCA6, CSTPP1, ASB13, CXCR4, DYSF, ATP8B3, COX4I1, CCDC171, RAMAC, SPRING1,
CPSF4, FBXO43, CALR3, TEDC1, APLP1, APRT, DCAF13, CARINH, CCDC6, ERCC8

Gene set: H3K4me3_Brain Inferior Temporal Lobe
